Set: mesenteric vascular occlusion
Species: Homo sapiens
Database: Harmonizome dataset DISEASES Text-mining Gene-Disease Association Evidence Scores
Set type: disease
Association: gene-disease associations from automated text-mining of biomedical literature
Measurement: association by text-mining

Genes (11):
- HEXD (hexosaminidase D)
- FGF10 (fibroblast growth factor 10)
- ODC1 (ornithine decarboxylase 1)
- FGFR2 (fibroblast growth factor receptor 2)
- F7 (coagulation factor VII)
- MB (myoglobin)
- ALPG (alkaline phosphatase, germ cell)
- ALPP (alkaline phosphatase, placental)
- ALPL (alkaline phosphatase, biomineralization associated)
- F5 (coagulation factor V)
- MTHFR (methylenetetrahydrofolate reductase)
